Organism: Homo sapiens
Source: Harmonizome dataset HMDB Metabolites of Enzymes
Set type: metabolite
Association: protein-metabolite associations by manual literature curation
Measurement: association by literature curation

Genes (120):
ARHGAP45, RAF1, PRKCD, RASSF5, SGMS1, DAGLB, UNC13B, VAV3, PGS1, PLCD3, MOGAT3, ARHGEF28, RASGRP2, PLCZ1, UNC13A, PRKCB, CEL, MYO9A, CDC42BPG, DGAT2, DGKB, ROCK1, DGKA, PRKCE, RASGRP3,
CDS1, MYO9B, DGKK, AWAT2, CIT, PLEKHM1, STAC, CDIPT, PLCH2, DGKD, SNTG1, BRAF, RASGRP4, RASGRP1, PLCB1, PRKCI, PLCB2, SGMS2, RASSF1, CHPT1, CDC42BPA, DAGLA, AWAT1, RAPGEF2, PNLIPRP2,
PDZD8, PNPLA2, PRKD3, PNPLA3, DGAT1, PRKD1, KSR2, PLCB3, VAV2, PCYT1A, AGK, RACGAP1, CHN2, DGKZ, PLCD1, DGKE, GMIP, LIPG, KSR1, PLCG1, ARHGEF2, PRKCH, STAC2, PNPLA4, TRPC6,
PLCH1, PLCB4, PRKD2, PRKCQ, TRPC7, CDS2, PRKCG, DGKH, PLPP1, CHN1, PLEKHM1P1, LIPE, ARHGAP29, DGKG, DEF8, LIPC, PLEKHM3, STAC3, PLCD4, PLCG2, PNLIPRP3, TRPC3, PLCE1, PNLIPRP1, PNLIP,
DGAT2L6, PLPP2, GAL3ST1, LPL, ARAF, MOGAT1, UNC13C, PITPNM1, ROCK2, AKAP13, PRKCA, PRKCZ, LIPF, DGKI, PLPP3, VAV1, MOGAT2, DGKQ, CDC42BPB, TNS2

Set: DG(18:4(6Z,9Z,12Z,15Z)/24:1(15Z)/0:0)
Link: http://www.hmdb.ca/metabolites/HMDB07355
